Organism: Dictyostelium discoideum
Source: Gene Ontology annotations
Aspect: biological process
Evidence codes: IBA biological aspect of ancestor; IEA electronic annotation; ISS sequence or structural similarity

Genes annotated directly (1):
- miox: acts upstream of or within, ISS | involved in, IEA; IBA

GO term: inositol catabolic process
The chemical reactions and pathways resulting in the breakdown of inositol, 1,2,3,4,5,6-cyclohexanehexol, a growth factor for animals and microorganisms.
Identifier: GO:0019310
Synonyms: inositol breakdown; inositol catabolism; inositol degradation; vitamin Bh catabolic process; vitamin Bh catabolism
Parent terms: is a inositol metabolic process; is a polyol catabolic process
